# Primary somatosensory area, mouth, layer 2/3

Organism: Mus musculus
Source: Enrichr library Allen Brain Atlas
Set type: genes expressed above or below the brain average in a brain structure
Resource: http://www.brain-map.org/

Up-regulated or higher (301):
Abcb11, Acap1, Ccr9, Acvr1c, Adra1d, Afap1l1, Ager, Agmat, Alg6, Alkbh8, Ammecr1l, Ankrd61, Anks3, Aph1b, Arl15, Arl5c, Arpp19, Aspscr1, Atxn1, Bmp1, Brd7, Bsnd, C10ORF90, C17ORF96, C7ORF25,
Ca5a, Cables1, Cadm2, Calhm6, Cant1, Cpb2, Casp8, Cav2, Ccdc117, Ccdc86, Cchcr1, Ccin, Ccl5, Ccng2, Ccnt1, Cd180, Cd19, Cd300ld, Cd72, Cdc14a, Chrnd, Clcnkb, Clec1a, Clps, Cnfn,
Cnih2, Cnr2, Cntn3, Coch, Cox17, Crb2, Creb3l4, Cry2, Crybb1, Ctu1, Cyld, Cyp24a1, Ddx19a, Disc1, Dlgap3, Dnajc21, Dnase1l1, Dolpp1, Dpep3, Dpp8, Drc4, Dtwd1, Dusp18, Dut, Dynlt4,
Eed, Efhd2, Egln1, Eps8l1, Exoc8, Ext2, Extl1, Eya4, Fadd, Fam110d, Fancg, Fat1, Fbf1, Fgl1, Fmo5, G2e3, Gca, Gcc1, Gcc2, Gimap8, Gipc1, Gipr, Gja8, Glis1, Gng10,
Gpr158, Grin2a, Grpr, Gsc2, Gsdma, Hao2, Hebp2, Helz, Herc3, Hes5, Hipk3, Hmgcl, Hpdl, Hpgds, Hs6st3, Hsd17b14, Ifne, Ifrd1, Igfn1, Igsf5, Il20ra, Intu, Iqcj, Itgam, Itgb7,
Itpa, Jdp2, Jmjd4, Jsrp1, Katnal1, Kcnb1, Kcnh5, Rbp2, Kdm5c, KIAA0101, KIAA1715, Krt24, Larp1, Lcn12, Lgals12, Lrrc32, Lrrc41, Lrrc4c, Lrwd1, Lsm6, Man2a2, Map3k10, Map4k1, Med1, Med10,
Mindy1, Mip, Mob1a, Mgat2, Mrpl48, Msh4, Msl2, Mustn1, Mybph, Mylk3, Myo1b, Naa16, Naf1, Nectin3, Nfatc4, Nos3, Nudt6, Or11h6, Otud6a, P2rx1, Padi4, Pakap, Pcsk9, Pde8b, Pdgfd,
Pdzrn3, Phf8, Pigk, Pigz, PIH1D3, Pik3r5, Pir, Pkdrej, Pak1, Pla2g4b, Pold2, Poll, Ppfibp2, Ppp1r3c, Ppp1r3f, Prelid2, Prex1, Prkca, Prokr1, Psen2, Ptgfrn, Pudp, Rab5c, Rab6a, Rars2,
Rassf3, Rbm15b, Rest, Rhbdf1, Rnf146, Rnf38, Rorb, Rpp25, Rps27l, Rptn, Rsph6a, Rtl1, Samd15, Samd4b, Sars2, Sdr42e1, Selenok, Septin1, Setd2, Sgsm3, Sh3pxd2a, Sinhcaf, Slamf6, Slc13a1, Slc15a1,
Slc16a5, Slc30a4, Slc39a1, Slc4a11, Slc9a9, Slpi, Smarcc2, Smc4, Smndc1, Smtnl1, Snn, Snrnp35, Snw1, Snx9, Specc1l, Spp2, Srpk2, Ssr4, Stap1, Stard3, Stard8, Sync, Synpo2l, Tbrg1, Tcea3,
Tcof1, Tctn2, Tdg, Thbs4, Timm44, Tlnrd1, Tmbim4, Tmcc1, Tmed6, Tmem132d, Tmem215, Tmem86a, Tnfrsf13c, Tnfrsf19, Tnnt3, Tnrc18, Trak2, Tril, Trim11, Trmt61a, Trpm6, Tslp, Tspan17, Txnl4b, Tyrp1,
Tyw2, Ubxn2b, Ugt2a2, UGT2B10, Usp10, Usp43, Utp25, Uts2r, Vasn, Vezf1, Vgll4, Wdr33, Wrap53, Xpo5, Xrcc4, Yipf6, Ypel3, Yy1, Zcchc3, Zfp296, Zfp697, Zfp830, Zmynd15, ZNF280B, ZNF334,
ZNF777

Down-regulated or lower (300):
Aatk, Abhd14b, Abhd4, Acss2, Adcy3, Adcyap1r1, Aida, Aldh1l1, Amigo2, Ankrd10, Ap2a1, Apbb1, Apeh, Arhgef1, Arhgef10, Arrdc1, Arrdc3, Aspa, Atp6v1e1, AW554918, Awat1, Baiap3, Bcat1, Bcl2l1, Bcs1l,
Bend5, Bicra, Boll, Bsg, C10ORF76, C12ORF29, C19ORF53, C1ORF50, C2ORF61, Ca2, Carhsp1, Cd248, Cd81, Cd99l2, Cdh24, Cdkn1a, Cenpf, Chchd2, Chst2, Clcn7, Cldn12, Clic4, Cmtm5, Cmtm8, Cnih3,
Cntfr, Coq7, Coro1c, Cpe, Cryab, Ctrl, Cyb561d2, CYP2J2, Daam2, Dbndd2, Dcaf10, Cr2, Dennd5a, Dgat1, Dip2a, Dlat, Dnajc18, Dnajc24, Dok7, Dpysl3, Dpysl5, Efemp2, Eif5, Elof1, Endod1,
Ephb1, Evi2a, Exoc3l, Exosc3, Fabp5, Fads1, FAM127A, Fank1, Fbxl4, Fcgr2b, Fgf9, Fgfr1, Fhl1, Fibp, Fos, Foxa2, Fpgs, Fzd8, Gabarap, Galnt17, Gars1, Gclc, Gfra1, Glra2, Gltp,
Gprc5b, Gramd1a, Grb10, Grin3a, Grk2, Gstp1, Gtf2ird1, Hadh, Hdac11, Hdac2, Hdac5, Hdgf, Higd1a, Hmga1, Hoxa10, Hoxa5, Htr2c, Htt, Hydin, Il17rb, Il18rap, Il4, Insig1, Iqcf1, Isyna1,
Jun, Junb, Jund, Jup, Kcne3, Kctd9, Klf2, Lag3, Lep, LOC101929327, Lonp2, Fez1, Mapk6, Mapk9, Mdp1, Mfng, Mfsd2a, Mgmt, Mlst8, Mmp15, Mob3b, Mobp, Mogat1, Mpst, Mrpl20,
Mrps15, Ms4a3, mt-Nd3, Mag, Mtm1, Mtrr, Naa30, Nae1, Nap1l2, Nbas, Ncam1, Ndrg1, Drg1, Ndrg2, Ndufaf1, Nek5, Neu4, Nfu1, Nfyc, Nherf2, Nol7, Notch3, Nr4a2, Nrsn2, Nt5c3, Odf2l,
Id3, Or1m1, Or6s1, Orc5, Pacs2, Paip2b, Pcp4, Pde9a, Phldb1, Picalm, Pik3c2b, Pik3r3, Plekha1, Pllp, Plod1, Pofut2, Polr2m, Ppp2r1a, Ppp2r2b, Ppp4c, Prkn, Prr18, Psmc2, Ptges3l, Pgf,
Pwwp3a, Qdpr, Qki, Rab3gap1, Rarres2, Rasa1, Rasgrf1, Rbm4, Rfk, Rgs3, Rhof, Rnf13, Rpl12, Rpl19, Rpl4, Rpl6, Rps11, Rps15a, Rps24, Rwdd2a, S100a16, Samhd1, Sav1, Sbno2, Sc5d,
Scand1, Scarb2, Scyl1, Sec61g, Sema4d, Sema6d, SERPINB1, Wbp4, Six3, Slc18a1, Slc25a12, Slc25a3, Slc34a1, Slc36a4, Slc5a3, Slc6a15, Slc7a5, Slco3a1, Sms, Snap47, Snrk, Spag1, Sptlc1, Sqle, Stoml2,
Stx16, Sun3, Syt4, Tanc1, Tars2, Tbkbp1, Tdrd1, Tle2, Tmbim1, Tmcc3, Tmem14c, Tmem163, Tmem184b, Tmem186, Tmem234, Tmem63a, Tppp3, Trim56, Trmt2a, Tspan2, Tspan7, Tsr2, Ttyh2, Tulp4, Tyr,
Ube2j1, Ube2l3, Ube3a, Uckl1, Ufsp1, Ugt8a, Unc5b, Upf1, Upk3b, Uqcrc2, Uso1, Usp9x, Vat1l, Vdac3, Vps26b, Wdr35, Wnt2b, Wsb1, Wscd1, Zc3h8, Zfand2a, Zfp622, Zfp90, Zxdc
